Organism: Danio rerio
Source: Gene Ontology annotations
Aspect: biological process
Evidence codes: IBA biological aspect of ancestor; IEA electronic annotation; IMP mutant phenotype; ISS sequence or structural similarity

Genes annotated directly (4):
- ankha (ANKH inorganic pyrophosphate transport regulator a): involved in, IEA
- ankhb (ANKH inorganic pyrophosphate transport regulator b): involved in, IEA
- slc37a2 (solute carrier family 37 member 2): involved in, ISS; IBA
- xpr1b (xenotropic and polytropic retrovirus receptor 1b): involved in, IMP PMID:23791524; ISS

Genes annotated directly: involved in, IBA (4):
- slc20a1a (solute carrier family 20 member 1a)
- slc20a1b (solute carrier family 20 member 1b)
- slc25a10a (solute carrier family 25 member 10a)
- slc37a4b (solute carrier family 37 member 4b)

GO term: phosphate ion transmembrane transport
The process in which a phosphate is transported across a membrane.
Identifier: GO:0035435
Synonyms: phosphate ion membrane transport
Parent terms: is a phosphate ion transport; is a transmembrane transport
Child terms with annotated genes: phosphate ion export across plasma membrane (1)
